# Marinesco-Sjogren syndrome

Organism: Drosophila melanogaster
Source: Alliance of Genome Resources disease annotations
Evidence codes: IEA electronic annotation

A syndrome characterized by congenital cataracts, cerebellar ataxia, progressive muscle weakness due to myopathy, and delayed psychomotor development.

Associated genes (1):
- Sil1 (Sil1 nucleotide exchange factor): implicated via orthology, IEA based on SIL1 (Sce), sil1 (Dre)

Identifier: DOID:0080195
Synonyms: Garland-Moorhouse syndrome; hereditary oligophrenic cerebello-lental degeneration; Marinesco-Garland syndrome; Marinesco Sjogren Garland syndrome; Marinesco-Sjogren-like syndrome (MSLS); Marinesco Sjogren syndrome hypergonadotrophic hypogonadism
Parent terms: is a autosomal recessive cerebellar ataxia; is a muscular disease; is a intellectual disability; is a syndrome; is a cataract
